ARNT2 (aryl hydrocarbon receptor nuclear translocator 2)
Homo sapiens, ChEA3 tissue library, brain

Content: genes co-expressed with the factor in samples of this tissue

Co-expressed genes (300):
PPP2R2C, HPCAL4, SYN2, CAMK2A, PI4KA, UNC13A, SLC6A1, PPP1R16B, CLSTN1, RAB6B, PDE2A, NCS1, SIRPA, NPTXR, SEPTIN5, KIF5A, GAS7, NGEF, HLF, DLGAP1, AK5, RIMS3, SNPH, GABARAPL1, JPH4,
GABBR1, TPPP, FBXO41, ZNF365, SLC6A17, KCNJ9, KIAA0513, BRINP2, CHN1, BSN, COBL, KIF1A, PPP3R1, ATP2B2, DLG4, KCNA2, JPH3, PITPNM3, ABR, DDN, CRACDL, SPTBN2, ATP1A2, SLC60A1, DIRAS1,
B3GAT1, CALM3, YWHAH, PHF24, PRNP, RAB11FIP4, C1orf115, PACSIN1, SYP, NCDN, SERPINI1, RASGRF1, KCNAB2, IQSEC1, TSPOAP1, CNTNAP1, ASTN1, VXN, RAP1GAP, IDS, CPE, ADGRB2, MAP1A, SCAMP5, SYNGR1,
ARHGEF4, RAP1GAP2, SNAP91, SLC12A5, BRSK1, KCNQ5, SOWAHA, PTK2B, KBTBD11, VSNL1, RUNDC3A, DOCK3, PRKCE, DKK3, SV2A, DNAJC6, GABRG2, PCDHGC5, CAMKK1, DGKZ, OPCML, DMTN, NDRG4, SV2B, THRA,
BCL2L2, SYNPO, DNM1, CPLX2, DCTN1, PDZD4, ATP9A, SNAP25, RPH3A, NAPB, PREPL, SYT7, ARF3, LYNX1, NSF, SYT11, PSD, KNDC1, SCN2B, ATP1A3, RBFOX1, TOM1L2, ATP2A2, CACNA1I, RP5-1187M17.10,
PNMA8B, SULT4A1, MYRIP, ATP2B3, DLGAP3, MINK1, CLSTN3, FAIM2, OLFM1, PDZD2, GNAO1, STX1B, SORL1, MADD, FAM131B, EPB41L1, KCNC2, ADCY1, MAPK8IP3, TESPA1, MTURN, SPRYD3, PTPN5, NEURL1, IQSEC2,
DNAJC5, GABRA1, HSPA12A, NDFIP1, KIF5C, CAMK1D, SVOP, RTN1, APBB1, SPTAN1, EPHB6, CEP170B, SPARCL1, SLC17A7, MOAP1, PRKCB, TMEM151B, LONRF2, PCDH1, FAM163B, LRTM2, OGDHL, KCNH3, PHYHIP, FBXL16,
RCAN2, SLC6A7, SHISA7, PRKAR1B, CBX7, SH3GL2, ADORA1, ATP1A1, ZBTB4, CBLN2, GLS, PIP4K2B, ATP6V0A1, C11orf87, GPRASP1, HPCA, RTN3, ENC1, MEF2D, ST8SIA3, KIFC2, MAP3K10, GRAMD1B, ELFN2, RAPGEFL1,
PPP3CB, HTR5A, SYT13, KCNH1, C2orf72, DNM3, RAPGEF4, RASGEF1A, ASPNAT, GDI1, UNC5A, VIPR1, ITPR1, EEF1A2, DIRAS2, FAM168A, STX1A, C1orf216, TTBK1, CHRM1, NMNAT2, IPCEF1, TMOD2, CACNB1, AGAP2,
CRYM, SERINC1, ARHGEF9, MRAS, NRN1, KIF3C, ENO2, PSD2, GABRB2, ICAM5, SLC8A2, RAB6A, CTNND2, PTPRT, PNMA8A, NR3C2, MPRIP, PAK1, SHISAL1, STXBP1, ITM2C, KCNIP2, SUSD4, BRINP1, CLCN4,
GRIN1, RIMS4, IQSEC3, EXTL1, NAP1L2, GIT1, GDA, RAB15, PNMA2, APBA1, PRKCG, SORT1, GABBR2, PPFIA3, SHC3, YWHAG, KCNJ10, MAPK8IP1, FAM107A, TNR, MAPK1, KCNK1, SLC22A17, OMG, CALM1,
DTNA, CNTN1, PSD3, CACNG3, B4GAT1, TMEM130, CRY2, GALNT17, KLF9, CYFIP2, CAMK2G, GRK2, KIAA1549L, ADAM11, PPP1R9B, HCN2, AMIGO1, KCNS1, SEPTIN3, ADAM22, ARHGEF25, FRMPD4, JADE2, RAPGEF5, ATP6V1G2
